organelle assembly
Homo sapiens, Harmonizome dataset GO Biological Process Annotations 2023

The aggregation, arrangement and bonding together of a set of components to form an organelle. An organelle is an organized structure of distinctive morphology and function. Includes the nucleus, mitochondria, plastids, vacuoles, vesicles, ribosomes and the cytoskeleton. Excludes the plasma membrane. (Gene Ontology, GO_0070925)

Link: http://amigo.geneontology.org/amigo/term/GO_0070925
Set type: biological process
Association: gene-biological process associations from curated gene annotations
Measurement: association by literature curation

Genes (323):
ABCA3, ABCB6, ABCC4, ABLIM1, ABLIM3, ACTR2, ACTR3, AHI1, ALPK1, AMBRA1, AP1B1, AP1G1, AP1M1, AP1S1, AP1S2, AP1S3, AP3B1, AP3D1, AP3M1, AP3S1, AP3S2, AP4M1, ARF4, ARL13B, ARL3,
ARL6, ARMC9, ASAP1, ATAT1, ATG101, ATG12, ATG13, ATG14, ATG16L1, ATG16L2, ATG2A, ATG2B, ATG3, ATG5, ATG7, ATG9A, ATG9B, ATP2A2, ATP6V0D1, ATP6V1D, AVIL, B9D1, B9D2, BBIP1, BBS1,
BBS2, BBS4, BBS5, BBS7, BBS9, BECN1, BECN2, C2CD3, CAPRIN1, CC2D2A, CCDC28B, CCDC57, CCDC66, CCNO, CD34, CDC14A, CDC14B, CDC14C, CEP126, CEP131, CEP162, CEP164, CEP19, CEP20, CEP250,
CEP290, CEP41, CEP83, CEP89, CFAP161, CFAP184, CFAP20, CFAP221, CFAP263, CFAP298, CFAP43, CFAP47, CFAP54, CFAP58, CFAP70, CHMP1A, CHMP1B, CHMP2A, CHMP2B, CHMP3, CHMP4A, CHMP4C, CHMP5, CHMP6, CHMP7,
CIBAR1, CIBAR2, CILK1, CORO1A, CPAP, CPLANE1, CPLANE2, DCDC2, DISC1, DNAAF1, DNAH5, DNAI2, DNMBP, DRC2, DUSP23, DYNC2H1, DYNC2I1, DYNC2I2, DYNLT2B, DZIP1, DZIP1L, EHD1, EHD2, EHD3, EHD4,
ELAPOR1, EMC6, FAM149B1, FAM161A, FBF1, FBXW8, FHDC1, FLNA, FMR1, FNBP1L, FOXJ1, FUZ, FXR1, GABARAP, GABARAPL1, GABARAPL2, GABARAPL3, GALNT11, GBF1, GORASP2, GSN, HDAC6, HGS, HOATZ, HPS1,
HPS3, HPS4, HPS5, HPS6, HYLS1, IFT122, IFT140, IFT172, IFT20, IFT22, IFT25, IFT27, IFT38, IFT43, IFT46, IFT52, IFT54, IFT56, IFT57, IFT70A, IFT74, IFT80, IFT81, IFT88, INTU,
IQCB1, IQUB, IRGM, IST1, KIAA0586, KIAA0753, KIF24, KIF27, KIF3A, KIF3B, MACIR, MAK, MAP1LC3A, MAP1LC3B, MAP1LC3B2, MAP1LC3C, MBD1, MCIDAS, MKKS, MKS1, MVB12A, NEK1, NME8, NOTCH1, NPHP3,
NSFL1C, NUDCD3, OCRL, OFD1, PACS2, PARVA, PCNT, PDCD6IP, PHIP, PIBF1, PIK3C3, PLA2G3, PLK4, POC1A, POC1B, PTPDC1, PTPN23, RAB11A, RAB17, RAB19, RAB1A, RAB1B, RAB23, RAB32, RAB35,
RAB38, RAB3IP, RAB43, RAB7A, RAB8A, RAB8B, RABL2B, RB1CC1, RFX2, RFX3, RILP, RILPL1, RILPL2, RP2, RPGR, RUFY4, SCLT1, SEPTIN2, SEPTIN6, SEPTIN7, SNAP29, SNF8, SNX10, SPAG16, SRPX,
SSX2IP, STAM, STAM2, STING1, STK36, STX12, STX7, SYNPO, TBC1D31, TCTN1, TCTN2, TCTN3, TEKT1, TEKT2, TEKT3, TEKT4, TEKT5, TMEM107, TMEM138, TMEM17, TMEM216, TMEM231, TMEM237, TMEM250, TMEM41B,
TMEM67, TOGARAM1, TP53INP1, TP53INP2, TRAPPC14, TSG101, TTBK2, TTC21B, TTC36, TTC39C, TTC8, TTLL3, TTLL8, TXNDC15, UBAP1, UBQLN1, UBQLN2, UBXN10, UBXN2A, UBXN2B, ULK1, ULK2, ULK3, UNC119B, VMP1,
VPS25, VPS28, VPS36, VPS37A, VPS37B, VPS37C, VPS37D, VPS4A, VPS4B, VTA1, WDPCP, WDR19, WDR35, WDR45, WDR45B, WDR54, WDR90, WIPI1, WIPI2, YTHDF1, YTHDF2, YTHDF3, ZAR1
